Term: brown adipose tissue
Species: Homo sapiens
Database: TISSUES (Jensen lab), knowledge channel; confidence from 1 to 5
Description: A mammalian heat-producing tissue occurring especially in human newborns and in hibernators.
Identifier: BTO:0000156
Parent terms: is a adipose tissue
Child terms with annotated genes: adipocyte (31)
Aspect: BrendaTissueOBO

Genes annotated directly: confidence 4, UniProtKB-RC (32):
RSU1, DGAT2, ATP5F1B, TPRA1, ANXA5, CAV1, CD36, RRAS, ACAA2, ASB14, PNPLA8, AOC3, ALDH2, EHD2, CS, HADHB, PLIN1, ACACA, SDHA, MRAP, GNAI1, GNAS, PARVA, ACP1, SH3GLB2,
ANXA6, ACAT1, UCP1, THAP1, HSPD1, UQCRC1, C6orf89
